secretory granule maturation
Sus scrofa, Gene Ontology annotations

Steps required to transform an immature secretory vesicle into a mature secretory vesicle. Typically proceeds through homotypic membrane fusion and membrane remodeling.

Identifier: GO:0061792
Parent terms: is a secretory granule organization; is a anatomical structure maturation
Child terms with annotated genes: dense core granule maturation (3)
Aspect: biological process
Evidence codes: IBA biological aspect of ancestor

Genes annotated directly (1):
- HID1 (HID1 domain containing): involved in, IBA

Further genes annotated to more specific terms (3):
PTPRN, SNX19, BAIAP3
